Organism: Drosophila melanogaster
Source: Gene Ontology annotations
Aspect: biological process
Evidence codes: IBA biological aspect of ancestor; IDA direct assay; IEA electronic annotation; IMP mutant phenotype; ISS sequence or structural similarity

Genes annotated directly (15):
- dop (drop out): involved in, IMP PMID:24803657
- Strip (Striatin interacting protein): involved in, IMP PMID:25312435
- PLCXD (Phosphatidylinositol-specific phospholipase C X domain containing): involved in, IMP PMID:31118240
- Pten (Phosphatase and tensin homolog): involved in, IMP PMID:31118240
- Ocrl (Oculocerebrorenal syndrome of Lowe): involved in, IMP PMID:30799246; IMP PMID:31118240
- Vps8 (Vacuolar protein sorting 8): involved in, IDA PMID:27253064
- rush (rush hour): involved in, IMP PMID:22160599; IBA
- IPIP (Inositol phosphatase interacting protein): involved in, IMP PMID:30799246; ISS; IBA
- SWIP (Strumpellin and WASH-interacting protein): involved in, ISS
- Pi4KIIalpha (Phosphatidylinositol 4-kinase II alpha): involved in, IMP PMID:22791894; IBA
- SH3PX1 (SH3 and PX domain containing 1): involved in, IMP PMID:30799246
- Rab35 (Rab35): involved in, IMP PMID:30799246
- Rme-8 (Receptor mediated endocytosis 8): involved in, IEA
- sktl (skittles): involved in, IMP PMID:31118240
- Rab5 (Rab5): involved in, IMP PMID:12743108; IMP PMID:19050045

Genes annotated directly: involved in, IBA (5):
- dor (deep orange)
- ref(2)P (refractory to sigma P)
- Strump (Strumpellin)
- Usp8 (Ubiquitin specific protease 8)
- Vps11 (Vacuolar protein sorting 11)

Further genes annotated to more specific terms (23):
CG5498, Chmp1, CHMP2B, ClC-c, Hrs, lsn, Mvb12, RabX1, shrb, Stam, TSG101, Vha68-2, Vps2, Vps20, Vps24, Vps25, Vps28, Vps36, Vps37B, Vps4, Vps60, Vsp37A, Vta1

GO term: endosome organization
A process that is carried out at the cellular level which results in the assembly, arrangement of constituent parts, or disassembly of endosomes.
Identifier: GO:0007032
Synonyms: endosome organisation
Parent terms: is a vesicle organization; part of endomembrane system organization
Child terms with annotated genes: synaptic vesicle to endosome fusion (1); multivesicular body organization (21); endosomal lumen acidification (2); intralumenal vesicle formation (1); endosome membrane tubulation (1)
